Organism: Homo sapiens
Source: Enrichr library Virus-Host PPI P-HIPSTer 2020
Set type: human proteins that interact, or are predicted to interact, with a virus or viral protein
Resource: http://phipster.org/

Genes (18):
APP, BAG3, BRCA1, CAND1, CUL1, CUL2, CUL3, CUL4A, EP300, GLMN, GRB2, RAD23B, SRC, STAT1, STAT3, TRIM28, UBC, UBD

Gene set: Molluscum contagiosum virus subtype 1 MC026L (gene: MC026L)
